# DRHC (helicase with zinc finger)

Organism: Homo sapiens
Source: LncTarD

Positively regulated targets (2):
- MYB (MYB proto-oncogene, transcription factor): Hepatocellular carcinoma, cell proliferation(-);apoptosis process(-);cell invasion(-);MEK/ERK signaling pathway(-); PMID 30362626
- MYBBP1A (MYB binding protein 1a): Hepatocellular carcinoma, cell proliferation(-);apoptosis process(-);cell invasion(-);MEK/ERK signaling pathway(-); PMID 30362626
